smooth muscle tissue development
Danio rerio, Gene Ontology annotations

The process whose specific outcome is the progression of smooth muscle over time, from its formation to the mature structure.

Identifier: GO:0048745
Parent terms: is a muscle tissue development
Aspect: biological process
Evidence codes: IMP mutant phenotype

Genes annotated directly (3):
- zeb1a (zinc finger E-box binding homeobox 1a): acts upstream of or within, IMP PMID:28049660
- smo (smoothened, frizzled class receptor): acts upstream of or within, IMP PMID:21558385
- foxo1a (forkhead box O1 a): acts upstream of or within, IMP PMID:28049660
